Dermatitis, Atopic
Homo sapiens, Harmonizome dataset CTD Gene-Disease Associations

Link: http://ctdbase.org/detail.go?type=disease&acc=MESH:D003876
Set type: disease
Association: gene-disease associations by manual literature curation
Measurement: association by literature curation

Genes (208):
CCL24, CCDC80, SLC11A1, S100A8, CCL17, CCL11, CARD11, IL13, IL10, MAPK8, IL31, IL33, CCL22, STAT6, ZNF365, GLB1, IFNG, TSLP, VNN1, VNN2, CXCR3, IL1B, CXCL10, FLG, SELE,
IFNL3, IL4, PPARA, EMSY, CCR3, ACTL9, IL6, CCR5, OVOL1, CCL5, IL5, CSF2, IL2, TNF, CD86, IL12B, FOSL1, VEGFA, IL1A, CXCL8, CCL3, GCLC, IL33R, IL17A, MPO,
PTGS2, GSTP1, ICAM1, ATF3, HMOX1, CCL2, CAT, SERPINE1, TIMP1, TGFB1, AR, HSPB1, CYP2B6, NR1I3, CCNB1, FOS, NFE2L2, NGF, CXCL5, IL18, LCN2, CYP1A1, ID2, CSF2RB, DDIT3,
CDKN1A, CYP3A4, MAPK1, JUN, EGFR, CCNA2, IGFBP3, BAX, GSTM5, CDC20, MAPK14, GSTM1, GSTT1, RELA, NPPB, CSF1, NQO1, DNAJB4, CREB1, MGST1, FAS, PPP1R15A, CXCL11, APOE, GJA1,
CCR7, ALPL, MAPK3, EDN1, SERPINA3, IL3, DNAJB9, STAR, BCL3, C3, HSPE1, CD44, HSPA1A, INHBA, F2R, BMP2, CASP3, SLC2A2, PLAU, CCL7, GSTA2, MAF, FKBP4, CCL4, FN1,
ATP2A2, PPARG, TNFAIP3, CD40, PCNA, STIP1, NFKBIA, GSTM2, DLC1, CD83, MKI67, GPX1, HSPA8, IFI16, TLR2, CCN2, CDK1, SOD1, PLA1A, CYP3A5, PLAT, IRS1, TGFBR1, SRXN1, ANXA1,
AHR, CD2, STAT1, IGF1, CTNNB1, CLU, NR1I2, HSPA1B, NOS2, CXCL2, SIRPA, ME1, CEBPB, CKMT2, SAA3P, SOD2, MUCL1, DUSP1, NOS3, TRIB3, CD80, HMGCS1, KLF4, FOXP1, ORM1,
CDH1, NR3C1, GSTA1, IL7, QPRT, UGT1A6, LHB, USPL1, ALB, CCNE1, ACTA2, CYP17A1, VCAM1, HSP90AA1, BMAL1, DNAJB1, ALDH2, MFGE8, CP, CYP1B1, SLFN12L, HMGCR, ECE1, CYCS, GSTA4,
NFKB1, CYP2C8, CYP1A2, CASP9, BCL2, FABP7, GADD45G, MT2A
